# embryonic heart tube anterior/posterior pattern specification

Organism: Homo sapiens
Source: Gene Ontology annotations
Aspect: biological process
Evidence codes: ISS sequence or structural similarity

The establishment, maintenance and elaboration of cell differentiation that results in the anterior/posterior subdivision of the embryonic heart tube. In Drosophila this results in subdivision of the dorsal vessel into to the posterior heart proper and the anterior aorta.

Genes annotated directly (2):
- BMP2 (bone morphogenetic protein 2): involved in, ISS
- GATA4 (GATA binding protein 4): involved in, ISS

Identifier: GO:0035054
Parent terms: is a anterior/posterior pattern specification; part of heart development
